Organism: Homo sapiens
Source: ChEA3 tissue library, hematopoietic
Content: genes co-expressed with the factor in samples of this tissue

Co-expressed genes (300):
KHDC3L, SNRPFP2, FRMD5, PIP5K1P2, RP11-57B24.1, RP11-324F21.1, RP11-397G17.1, CH17-60O17.1, TMED11P, RPL35AP22, TMEM44, AC006116.14, ANKRD26P4, TMEM72, RP11-1277A3.2, PYDC2, RPS4XP14, TBC1D26, RP11-477L16.2, RPL29P7, SPAG17, MESTP3, HNRNPA1P5, GPR150, ADGRG2,
IGHV3-29, CHRDL1, RP5-849H19.2, BNIP3P10, RFKP1, THAP9, ZNF596, HLCS, MCM10, ZNF14, RP11-32B5.1, AQP5, CACNB4, HSPA8P3, CYP2D8P, RP11-15B24.5, HSPE1P11, ICE2, SPMIP2, SDR42E1P3, FTH1P16, CTD-2562G15.2, AC114755.3, CCDC51, MTCYBP14,
RP11-757O6.7, ERI1, CDC6, RP11-973N13.5, IGHVIV-44-1, RPL7AP4, KAZN, AC007790.4, ZNF529, KARS1P3, BMS1P8, RP11-609L3.2, AC005822.1, AC006509.4, ZNF532, PRPF38A, OR2G1P, WBP2P1, RP11-200A13.3, PDE4D, PGLYRP4, RBMX2P1, SNTG1, CFAP70, PAEP,
RTN2, ARSLP1, ALX4, RP4-657E11.10, CERT1, GTF2H2C, SLC25A26, ZNF639, RP4-814D15.2, CH17-60O17.6, RP3-348I23.3, NLGN3, AC104451.2, CFAP126, AC008746.5, DHDDS, RP11-995C19.2, RPL17P41, SCN8A, RPL18P10, KCNQ4, MAPKBP1, NAV1, SLC12A1, ZNF785,
COX6A1P3, RP11-178C3.6, SLC4A5, SAMD10, FFAR1, SCML1, NAP1L2, CEP104, HELLS, ZNF211, SYN3, FBXL2, ANGPT4, RP11-798G7.4, ZNF48, RP11-378J18.10, GPBP1, ZNF526, SETDB1, SLC25A15P1, RBMS2, AC069157.1, RP11-536C10.19, DDX20, ST20-MTHFS,
RP11-158I3.1, MOGAT3, RP13-279N23.2, AC004383.3, OR5S1P, OR5D18, ZNF212, CSN1S2AP, RNFT1P3, NDUFA5P10, OR7E35P, RP11-18O11.1, ARL2BPP10, AC104634.3, NIPSNAP3A, CTB-50L17.14, DPY19L3, MAP3K9, RP11-382A20.3, ARMC8, SYTL4, RPS12P31, DCAKD, ARMH2, C8orf89,
HMGN2P13, OR51P1P, OR5L1, METTL3, C2orf92, OR8V1P, MRPS17P1, KCNJ6, KRABD4, SFT2D3, AKR1B1P2, SBNO1, RP11-1267H10.3, DERL2, FSHR, SUDS3P1, RPL23P10, RP4-791K14.2, XKR9, ANKRD61, SPDYA, CTD-2544L4.1, RP5-1142J19.2, CHRNA7, UGT1A1,
CTD-2258A20.3, PPIAP19, C1GALT1P3, KIAA0319, MTND2P40, AIPL1, CLDN4, RPL31P35, RP11-486M3.2, RETREG1, ZIK1P1, ZNF605, RP11-136C24.1, MTCO1P6, RSL24D1P8, RP1-76C18.1, CLUHP10, MOV10, GLB1L3, TBC1D3P2, RP11-385J1.3, MTCO2P27, ANKRD23, AC133644.3, HSPA4L,
DNAJC30, CTD-2313N18.7, ZNF585B, MRPS36P1, COPS5P1, SLC28A2, LRRC37BP1, NOXRED1, PRSS44P, EFCAB12, FYB2, RP3-408N23.4, NCAPD2P1, ANKRD39, RSU1P2, TAF8, RNF150, RP11-819M15.2, MYCBPAP, RPS27AP1, LAMB4, RP11-31H5.1, UGT2B15, VPS9D1, CTD-2124B8.2,
YWHAQP5, SUCLG2P2, FAM221B, SLC6A11, TMEM135, ARL17A, CLCN2, ARID5B, CHRM4, APBA2, HSD17B13, TEDDM1, OAZ3, PAICSP2, PRSS45P, PRKN, AC009237.8, C6orf163, BARHL2, ERGIC2, RPS24P12, KRT18P42, RPL18AP17, PHB1P3, ZKSCAN7P1,
ZNF33A, TAC1, PUM2, CTD-2521M24.13, ELMO2P1, PLCD3, KLRF2, SLC25A22, RP11-390F4.2, AC090625.1, ADGRA3, FOLH1B, HPS4, LMTK2, UBE2NP1, AC009948.7, PPIAP25, TRMT13, AC004938.5, AK3P5, DNTT, RPL21P43, TMEM78, RP11-435I10.4, TERB2,
E2F8, RERG, P2RX5-TAX1BP3, PHAX, RIMKLB, KSR2, REDIC1, GLRA2, SFXN5, SIX4, GS1-124K5.7, HEATR5A, CYP2D6, RPL31P59, TAS2R46, MYH7B, BNIP3P37, GARRE1, RPL29P30, FEZ2, DBT, VN1R1, DUSP14, RP4-669P10.19, RP11-157L3.11

Transcription factor: ZNF251 (zinc finger protein 251)
